Organism: Bos taurus
Source: Gene Ontology annotations
Aspect: biological process
Evidence codes: IEA electronic annotation; ISS sequence or structural similarity

Genes annotated directly (2):
- PPT1 (palmitoyl-protein thioesterase 1): involved in, IEA; ISS; ISS PMID:8895569
- NPC1 (NPC intracellular cholesterol transporter 1): involved in, IEA

Further genes annotated to more specific terms (14):
CAV1, CAV2, CAV3, CLN3, EMP2, FA2H, FLOT1, ILK, IQGAP1, NAXE, PACSIN2, PTPRC, S100A10, VAMP2

GO term: membrane raft organization
A process that is carried out at the cellular level which results in the assembly, arrangement of constituent parts, or disassembly of membrane rafts, small (10-200 nm), heterogeneous, highly dynamic, sterol- and sphingolipid-enriched membrane domains that compartmentalize cellular processes.
Identifier: GO:0031579
Synonyms: lipid raft organization; membrane raft organisation
Parent terms: is a membrane organization
Child terms with annotated genes: membrane raft assembly (9); membrane raft distribution (3); plasma membrane raft organization (10)
